heterochromatin
Homo sapiens, Harmonizome dataset GeneRIF Biological Term Annotations

A compact and highly condensed form of chromatin. (Gene Ontology, GO_0000792)

Set type: biological term
Association: gene-biological term associations from literature-supported statements describing functions of genes
Measurement: association by literature curation

Genes (92):
ACTR6, ATF7IP, ATM, ATRX, ATXN7L3, AURKB, BACH2, BAHD1, BAZ1B, BEND3, BRCA1, CACNB4, CBX1, CBX3, CBX5, CCAR2, CCN2, CHAF1B, CHD4, CTCF, DDX11, DEK, DICER1, DNMT3A, E2F1,
EHMT2, ENY2, EP300, FSHMD1A, FXN, GGCT, GTF3C1, H19, H2AX, H2AZ1, H3-3A, HBZ, HDAC4, HDAC5, HMGB1, IL1B, KCNH1, KMT5B, KMT5C, LMNA, LRWD1, MAPT, MBD1, MBD5, MBD6,
MECOM, MECP2, MKI67, MTHFR, NARF, NPM1, ORC1, PARP1, PARP2, PPM1D, PRDM16, PRR14, RB1, RCOR1, RELB, REST, RIOX2, SALL1, SETD1A, SETD7, SETDB2, SIRT1, SMARCA5, SMARCAD1, SP100,
STAT5A, SUB1, SUMO1, SUV39H1, TBX2, TERF1, TERF2, TERT, TOP2A, TPR, TRIM28, UBE2A, UBE2B, UHRF1, USP22, ZNF274, ZNF350
